Organism: Mus musculus
Source: DIANA-TarBase v9

Targets supported by HITS-CLIP (2):
- Ccdc50 (coiled-coil domain containing 50)
- Riok3 (RIO kinase 3)

microRNA: mmu-miR-7088-3p
